microbody
Homo sapiens, Harmonizome dataset COMPARTMENTS Curated Protein Localization Evidence Scores

Cytoplasmic organelles, spherical or oval in shape, that are bounded by a single membrane and contain oxidative enzymes, especially those utilizing hydrogen peroxide (H2O2). (Gene Ontology, GO_0042579)

Set type: cellular component
Association: protein-cellular component associations by integrating evidence from manual literature curation
Measurement: association by literature curation

Genes (121):
DHRS4 PEX14 PEX16 EHHADH DDO PGAM5 HMGCL HMGCR IDH1 IMPDH2 DNM1L PEX13 PEX10 PEX19 MAP2K2 PIPOX TTC1 PMVK PEX26 NUDT12 BAAT CAT CROT EPHX2 ACOT8
ACOT4 PEX1 ECI2 CNOT1 IDE GSTK1 HSDL2 PNPLA8 SCP2 TRIM37 MARF1 HAO1 MUL1 FAR1 PEX12 PEX3 PEX2 PEX5 PEX7 PEX6 POMC CRAT SLC25A17 VIM DAO
HAO2 PECR ACOX2 ACOX3 ALDH3A2 ACBD5 ACAA1 AGPS MPV17 GNPAT ECH1 MLYCD IDI1 SOD1 TYSND1 PEX11G HSD17B4 IDI2 ATAD1 FIS1 PXMP4 MPV17L SLC27A2 NOS2 ABCD1
ABCD3 ABCD2 ABCD4 ACOX1 MFF MAVS AMACR HACL1 PRDX5 LONP2 AGXT RAB8B PHYH PEX11A PEX11B PTGR3 FAR2 TMEM135 PAOX GRHPR TKT NUDT7 FABP1 MGST1 PXT1
ACSL6 PEX5L MTARC2 ACSL4 ACSL3 URAD NUDT19 ACAD11 SZT2 SERHL2 XDH TMEM35A ISOC1 FNDC5 STING1 PRDX1 DECR2 PLAAT1 GBF1 ACOXL ACSL1
